Organism: Rattus norvegicus
Source: Rat Genome Database disease ontology annotations
Evidence codes: ISO sequence orthology

Genes annotated directly (1):
- Idua (alpha-L-iduronidase): ISO from OMIM; ISO from ClinVar PMID:10735634

Disease: Scheie syndrome
A mucopolysaccharidosis characterized by corneal clouding, facial dysmorphism and normal lifespan.
Identifier: DOID:0060222
Synonyms: MPS1-S; MPS5; MPS V; mucopolysaccharidosis 5; mucopolysaccharidosis I S; mucopolysaccharidosis Is
Parent terms: is a mucopolysaccharidosis I; is a syndrome
